GO term: skeletal muscle organ development
Species: Rattus norvegicus
Database: Gene Ontology annotations
Description: The progression of a skeletal muscle organ over time from its initial formation to its mature state. A skeletal muscle organ includes the skeletal muscle tissue and its associated connective tissue.
Identifier: GO:0060538
Parent terms: is a muscle organ development
Child terms with annotated genes: extraocular skeletal muscle development (6); skeletal muscle tissue development (176); diaphragm development (12)
Aspect: biological process
Evidence codes: IBA biological aspect of ancestor; IEA electronic annotation; ISO sequence orthology; ISS sequence or structural similarity

Genes annotated directly (8):
- Des (desmin): involved in, IBA
- Fmr1 (fragile X messenger ribonucleoprotein 1): involved in, ISS
- Fxr1 (FMR1 autosomal homolog 1): involved in, ISO
- Large1 (LARGE xylosyl- and glucuronyltransferase 1): involved in, IEA; ISO
- Mymx (myomixer, myoblast fusion factor): involved in, IEA; IBA; ISO
- Pax3 (paired box 3): acts upstream of or within, ISO | involved in, IEA
- Pax7 (paired box 7): involved in, IEA
- Scn11a (sodium voltage-gated channel alpha subunit 11): involved in, ISO

Genes annotated directly: acts upstream of or within, ISO (6):
- Cntfr (ciliary neurotrophic factor receptor)
- Asnsd1 (asparagine synthetase domain containing 1)
- Gmppa (GDP-mannose pyrophosphorylase A)
- Fkrp (fukutin related protein)
- Negr1 (neuronal growth regulator 1)
- Col6a1 (collagen type VI alpha 1 chain)

Further genes annotated to more specific terms (179):
Ckmt2 Tcf21 Lemd2 Cntnap1 Ccnt2 P2rx2 Hsd17b1 Mylk2 Asl Sox8 Bcl9 Pmp22 Myl3 Eln Itga7 Egr2 Notch1 Myh15 Stra6 Mnx1 Myog Xk Acta1 Smyd1 Six1
Gtf3c5 Disp1 Casq1 Ngfr Mbnl1 Myl6 Srpk3 Btg2 Maff P2rx5 Nr2f2 Myoz1 Stac3 Myf6 Dmrta2 Med20 Smo Dner Eef2 Bcl9l Pax5 Pitx2 Myod1 Hoxd10 Cited2
Sox11 Foxp1 Vamp5 Spg11 Kcnab1 Selenon Mstn Flnb Mef2d Tgfb2 Sgce Lemd3 Egr1 Zbtb18 Homer1 Myh14 Mettl8 Eomes Vps54 Foxl2 Vgll2 Sin3b Klhl40 B4galnt2 Ppif
Chrnd Myl11 Ctsb Erbb2 Ep300 Phox2b Cdk5 Wnt10b Myt1 Cdon Sap30 Ckmt1 Svil Myorg Hlx Rhoa Ass1 Neurl1 Ankrd2 Hspa8 Abcc9 Heyl Mef2c Fos Cntnap2
Ldha Kel Myf5 LOC102551071 Hivep3 Foxp2 Mapk14 Atf3 Rb1 Pitx1 Met Cav1 Gpcpd1 Vax1 Myom1 Rxrg H19 Emd Vrk3 Lmod3 Cfl2 Mos Ncor1 Foxn2 Csf1r
Hlf Nr4a1 Dcn Gpx1 Rtl1 Dll1 Cflar Wt1 Arrdc2 Asb2 Erbb3 Klhl41 Klf5 Cav2 Zfp689 Ankrd1 Meox2 Chrna1 Cops2 Nf1 Fktn Fgfrl1 Nfix Nfatc3 Bin3
Rcan1 Wnt3a Col19a1 Ark2n Mettl21c Ryr1 Plec Scx Ero1a Cacna1s Myoz2 Myom2 Dmd Ppp3cb Myc Crhr2 Six4 Megf10 Hoxd9 Hmg20b Ppp3ca Snw1 Ankrd33 Msc Popdc1
Ski Myl6l2 Nphs1 Skil
